Bacillus pumilus: curated Gene Ontology annotations
Source: UniProt-GOA
Evidence codes: IDA direct assay

glutathione gamma-glutamate hydrolase (molecular function, GO:0036374)
- F8SVM6 (Glutathione hydrolase proenzyme): enables, IDA PMID:22305170
